# regulation of T cell apoptotic process

Organism: Gallus gallus
Source: Gene Ontology annotations
Aspect: biological process
Evidence codes: IEA electronic annotation

Any process that modulates the occurrence or rate of T cell death by apoptotic process.

Genes annotated directly (1):
- LGALS3 (galectin 3): involved in, IEA

Further genes annotated to more specific terms (7):
TSC22D4, ARG2, BMP4, A0A8V0YP46, PRELID1, PRKCQ, FADD

Identifier: GO:0070232
Synonyms: regulation of programmed cell death of T cells by apoptosis; regulation of T lymphocyte apoptosis; regulation of T-cell apoptosis; regulation of T-lymphocyte apoptosis
Parent terms: is a regulation of lymphocyte apoptotic process
Regulates: regulates T cell apoptotic process
Child terms with annotated genes: negative regulation of T cell apoptotic process (6); positive regulation of T cell apoptotic process (1); regulation of activation-induced cell death of T cells (3); regulation of thymocyte apoptotic process (1); regulation of activated CD8-positive, alpha-beta T cell apoptotic process (1)
